# ENG

Organism: Homo sapiens
Source: miEAA, NPInter mature

microRNAs (16):
- hsa-miR-1202
- hsa-miR-138-2-3p
- hsa-miR-18a-3p
- hsa-miR-18b-5p
- hsa-miR-1976
- hsa-miR-31-3p
- hsa-miR-326
- hsa-miR-330-3p
- hsa-miR-331-3p
- hsa-miR-339-5p
- hsa-miR-342-3p
- hsa-miR-370-3p
- hsa-miR-4735-5p
- hsa-miR-493-5p
- hsa-miR-661
- hsa-miR-760
